MTSS1 (Homo sapiens): relations recorded in MSigDB transcription factor motif sets

MTSS1 has its expression controlled by ATF3; CEBPA; CEBPB; E2F1; EBF2; FOXM1; HNF1A; LHX3; MEIS1; MTF1; NF1; PAX4; PBX1; PITX2; REPIN1; SOX9; SP1; STAT5A; STAT6; TCF3; TEAD1; VSX1.